Organism: Bos taurus
Source: Gene Ontology annotations
Aspect: molecular function
Evidence codes: IEA electronic annotation; ISS sequence or structural similarity

Genes annotated directly (3):
- NAA60 (N-alpha-acetyltransferase 60, NatF catalytic subunit): enables, ISS; IEA
- ING3 (inhibitor of growth family member 3): contributes to, IEA
- NAA50 (N-alpha-acetyltransferase 50, NatE catalytic subunit): enables, ISS

Genes annotated directly: enables, IEA (5):
EP300 KAT5 KAT8 ATF2 NAA40

Further genes annotated to more specific terms (7):
- BRPF1 (bromodomain and PHD finger containing 1)
- BRPF3 (bromodomain and PHD finger containing 3)
- HAT1
- ING4 (inhibitor of growth family member 4)
- JADE1 (jade family PHD finger 1)
- KAT6A
- MEAF6 (MYST/Esa1 associated factor 6)

GO term: histone H4 acetyltransferase activity
Catalysis of the reaction: acetyl-CoA + histone H4 = CoA + acetyl-histone H4.
Identifier: GO:0010485
Synonyms: H4 histone acetylase activity; H4 histone acetyltransferase activity
Parent terms: is a histone acetyltransferase activity
Child terms with annotated genes: histone H4K5 acetyltransferase activity (8); histone H4K8 acetyltransferase activity (8); histone H4K12 acetyltransferase activity (8); histone H4K16 acetyltransferase activity (4)
